GO term: cellular detoxification of fluoride
Species: Aspergillus nidulans FGSC A4
Database: Gene Ontology annotations
Description: Any process carried out at the cellular level that reduces or removes the toxicity of a fluoride. These may include chemical modification or transport of fluoride away from sensitive areas and to compartments or complexes whose purpose is sequestration of the toxic substance.
Identifier: GO:0140114
Parent terms: is a detoxification of inorganic compound; is a cellular detoxification; part of cellular response to fluoride
Aspect: biological process
Evidence codes: IBA biological aspect of ancestor

Genes annotated directly (1):
- ANIA_02132 (FluC/FEX family fluoride channel): involved in, IBA
